# Carney-Stratakis syndrome

Organism: Caenorhabditis elegans
Source: Alliance of Genome Resources disease annotations
Evidence codes: IEA electronic annotation

A syndrome that is characterized by the presence of multicentric paragangliomas and multifocal gastrointestinal stromal sarcoma tumors.

Associated genes (3):
- mev-1 (Succinate dehydrogenase cytochrome b560 subunit, mitochondrial): implicated via orthology, IEA based on SDHC (Hsa)
- sdhb-1 (Succinate dehydrogenase): implicated via orthology, IEA based on SDHB (Hsa)
- sdhd-1 (Putative succinate dehydrogenase): implicated via orthology, IEA based on SDHD (Hsa)

Identifier: DOID:0080533
Synonyms: Carney dyad; gist-paraganglioma dyad; paraganglioma and gastric stromal sarcoma; paraganglioma and gastric stromal sarcoma syndrome; paraganglioma and gastrointestinal stromal tumor
Parent terms: is a autosomal dominant disease; is a paraganglioma; is a syndrome; is a gastrointestinal stromal tumor
